papilloma
Homo sapiens, Harmonizome dataset DISEASES Text-mining Gene-Disease Association Evidence Scores

A cell type benign neoplam that is composed_of epithelial tissue on papillae of vascularized connective tissue. (Human Disease Ontology, DOID_2615)

Set type: disease
Association: gene-disease associations from automated text-mining of biomedical literature
Measurement: association by text-mining

Genes (343):
TP53, HRAS, KRT14, ODC1, KRT5, PCNA, SRCIN1, KRT1, GP5, CDKN2A, LORICRIN, IDH2, IFNA16, B3GNT4, IDH1, GP6, KRT20, PTGS2, PTEN, SYP, FSCN1, KRT7, HS3ST3A1, CCND1, ATP5F1E,
IFNA1, KRT13, EGFR, IFNA2, MFSD1, MAL2, KRT8, ENO2, FSCN3, GSTA3, GSTA2, GSTA4, GSTA1, HMX2, FOS, FSCN2, CDKN1A, TTR, MIB1, CD4, KRTAP11-1, KRT4, FLG, GFAP, CARS1,
ERBB2, DEFB106B, KLHL27, HS3ST1, GJB4, CDH1, KRT15, DCXR, IVL, SPPL2B, OTOA, CDKN2B, HTR1E, IGSF6, FGFR3, GABRP, CDK19, NCR2, FYRD1, SPAG9, TMSB15A, MMP10, AMOT, SLC2A1, GJB5,
TWIST1, CD44, MSX2, PRCC, PIP, BIRC5, ALG1, FOSB, DUSP9, PDCD4, PCDH1, PEX3, CSTA, KRAS, RPL32, ARMC10, HELZ, CLIC4, IL1A, DPM1, JUND, NFKBIB, MT3, FLT4, SMARCB1,
IRF6, CASP3, EIF4A2, SOD2, ESR1, CLDN11, GJB3, CHGA, TGFB1, PSD, SPRR1B, ACTA1, SMUG1, PML, MAN2C1, ANLN, PGR, BRDT, B3GAT1, TUBE1, DOCK4, FHIT, ERH, PEA15, AHNAK,
ID2, SERPINB2, BLOC1S4, GJB2, FADS1, CDK13, CDKN1B, TNFRSF10D, PXN, CCL22, PLS1, GPR55, CYP1A1, CFLAR, PRKACB, AKT1, DEK, STAT3, SLC23A1, CHRNB1, RBBP9, DLEC1, TNFRSF10C, TNF, IL2,
FGFBP1, CSF2, NCAM1, RPS24, FOSL1, A1BG, LALBA, HPD, RAC3, CD79A, CHRND, RAC1, ARHGEF7, TNKS2, NMU, TRPM3, TKTL1, PAK4, PRKDC, PERP, PGM1, MALL, CAT, MCHR1, CCL17,
KSR1, MUC1, FUT8, KRT18, GRIK4, CYP2B6, MICOS13, AJAP1, PEX1, KRT81, BMP5, PTGS1, BPIFA1, GSR, ANOS1, DYNLL1, LGALS7B, IFNA21, SLC30A1, FXR2, COL14A1, PTK2, IGF2, CYB5A, MMP2,
TWIST2, CA10, LRIG1, DLG1, RASSF1, TFE3, RARB, MT2A, RBP2, ENO3, FLNA, NELFCD, LGALS13, CYP2A13, H2AX, METTL13, NRAS, IFNA17, SGPL1, CRTC1, CHRNE, HES4, CTSE, LMX1A, HLA-E,
CXCL2, FOXN1, AKAP12, NR3C1, FNDC3A, SCGB2A2, GSTO1, BAX, ZMYND10, BMP2, TXNDC9, IL6ST, UPK2, ANXA1, SPP1, RARA, VEGFA, TMC6, HOXB7, JUN, OR10R2, SORD, TBP, RARS1, RAP1A,
ADAR, ELP1, PPP3R1, CXCL3, FBLN1, FGF10, FAXDC2, HTR2C, VEGFD, STC1, NME1-NME2, MRI1, IL1R1, DIABLO, RCC1, CYP2E1, KAT5, SIRPA, ACOT13, NME2, CST4, PPARA, FLI1, MNX1, CELA1,
WIF1, GSTP1, SETD2, LMNB1, CELA3B, TFPI2, FSHR, INHA, S100P, HSPD1, SP7, WT1, XRCC6, SETD1A, AMACR, GPX3, GATA4, LUM, KRT10, FGF7, CAPN3, SOX10, PGRMC1, ANXA5, PHB1,
ITGA5, PKD1P6, LDHA, DAPK1, DSG3, MCM7, HAVCR1, ACP3, BCHE, CD9, IGFBP2, NKX2-1, DPYD, LGALS7, PKD1, PIDD1, ANK1, SAG, STK11, COL7A1, FGFR2, PPY, TNS1, GSN, PRRC2A,
PER1, TSC2, BMP7, MUC2, CA2, TNC, CALCA, TIMP3, MUC5B, NOTCH3, PDPN, CXCL1, SOX2, ERBB3, NOTCH4, MMP9, DNAH8, CALB2
